Organism: Canis lupus familiaris
Source: Gene Ontology annotations
Aspect: molecular function
Evidence codes: IEA electronic annotation

Genes annotated directly (2):
- NAE1: contributes to, IEA | enables, IEA
- UBA3: enables, IEA

GO term: NEDD8 activating enzyme activity
Catalysis of the initiation of the NEDD8 (RUB1) conjugation cascade.
Identifier: GO:0019781
Synonyms: RUB1 activating enzyme activity
Parent terms: is a ubiquitin-like modifier activating enzyme activity
